Organism: Gallus gallus
Source: Gene Ontology annotations
Aspect: molecular function
Evidence codes: IBA biological aspect of ancestor; IEA electronic annotation

Genes annotated directly (1):
- HEXIM1 (hexamethylene bisacetamide inducible 1): enables, IBA; IEA

Genes annotated directly: enables, IEA (4):
- CCNT1 (cyclin T1)
- CCNT2 (cyclin T2)
- LARP7 (La ribonucleoprotein domain family member 7)
- CDK9 (cyclin dependent kinase 9)

GO term: 7SK snRNA binding
Binding to a 7SK small nuclear RNA (7SK snRNA).
Identifier: GO:0097322
Synonyms: 7SK small nuclear RNA binding
Parent terms: is a snRNA binding
